Transcription factor: SMAD3 (SMAD family member 3)
Species: Homo sapiens
Database: ChEA3 tissue library, muscle
Content: genes co-expressed with the factor in samples of this tissue

Co-expressed genes (300):
TRIM8, VDR, VSIR, NDST1, CDC42EP2, WBP1L, GDPD5, TAMALIN, SLC8B1, RHBDF1, ECM1, CASS4, SMG6, SERINC2, SNED1, INF2, PXN, XG, SPSB1, NPR2, ARNT2, ABCC1, CALHM2, EHD2, SIDT2,
C14orf132, PCDHGA12, CDC42EP1, MAPK3, ARHGAP17, NFE2L2, ABLIM3, TNFRSF1A, ACVR1, TIMP2, SETD7, RARG, SSH1, CSF1, TBC1D2B, NUMBL, SORBS3, ANKRD53, PML, BCAS1, CHRD, FOLR1, TTC7A, C1orf216, RP11-1166P10.1,
CDC42EP4, ANXA11, VAMP1, ASB1, PDLIM2, PLBD2, TFE3, RAB7B, SEPTIN9, AHRR, TAS1R1, RUNX1, HCG9P5, GLIS2, RAB11FIP5, LRP10, NAALADL1, MYMK, GAL3ST4, CSDC2, CSGALNACT2, FMNL1, JAM2, PHETA2, IGSF23,
RBP5, CLIP3, ADGRE5, TEX261, MFAP5, IFFO1, KCNA10, MAP1A, ABL1, PLEKHG5, CYRIA, RIN3, MYO1C, THY1, SNX33, COL6A1, SASH1, ZDHHC5, CYP1B1, CAMKK2, PIP5K1C, MEDAG, GGN, G6PD, C1S,
MOB3A, RECK, EPAS1, CYTH3, BCL2L2, SERPINF1, PEA15, STXBP1, LTBR, SNX1, RP11-443P15.2, POLR3H, NDST2, RGMB, ATOSB, RAD23B, IL6RP1, VAT1, CYGB, PCDHGA11, C10orf105, C1QL4, AC009963.3, RHOG, BHLHE40,
COL1A2, CNOT12, UBTD1, ZYX, AC145212.2, ATF5, CH507-42P11.2, ADAMTS14, AC093162.5, AZIN2, RELA, RAPGEF1, C1R, ZC3H7A, RTN4, MAMLD1, PDGFRB, TMEM256-PLSCR3, HGSNAT, HIC1, ENG, FCHSD2, PVR, TGOLN2, BCL2L11,
INPP5K, PLEKHM1, GNL1, ITGA6, TRGV7, LXN, APPL2, MMP17, CAPZB, SERPING1, PCOLCE, DLGAP4, MGAT1, MMP2, HDAC7, LINC03041, TBC1D20, PCDHGA2, RP11-989E6.13, TPRG1L, HSPA12A, PODN, SPRED2, CORO2B, PARVA,
CCDC80, CH17-164J11.1, ADAMTSL4, GRINA, GRK5, C6orf89, PRSS12, MNT, BTBD16, A4GNT, SULF1, PLPP1, PCDHGC3, FAM90A11, NPHP4, FBLN7, SRP68P3, HEG1, CDC25B, DCLK1, SCAMP4, F13A1, CREB3L1, ANGPTL2, PPP1R18,
KLHL29, TBC1D9B, SNX29, SLC35C1, GRAMD2B, SWAP70, KPRP, TMEM119, GPR153, ARHGAP23, CHD3, CTSA, CTIF, RRAS, CALCOCO1, RASSF4, VSTM4, SDC4, MPRIP, LOXL1, PLEKHO2, RASA3, RP11-673E1.3, PI16, MAP3K3,
FAM20C, ZC3H7B, VAMP5, COL6A2, CYB561A3, PRUNE2, CYB561, RNF24, PLEKHG7, S100A4, SLC39A13, SAMD14, CD151, CYB5R3, USP17L1, CHMP3, AP2A1, B4GALT1, FBLN2, HEBP1, CLIC4, LATS2, TTC24, TNFSF12, LFNG,
KANK2, ST6GALNAC6, PCDHGA7, CXCL12, ABHD4, PCDHGB5, MAN2B2, RSPH1, AC138969.4, SUSD3, PCDHGB2, MXRA8, GCLM, OR7E102P, MDGA1, RNF11, SERTAD2, EXOG, VWCE, RARRES1, SREBF1, WWTR1, PHLDA3, LRRN4CL, ERGIC1,
BACE1, HES6, TICAM1, PCDHGA4, PKP1, AFAP1, PNPLA3, PLPP3, KIAA0930, RP11-579D7.8, MRGPRF, AIF1L, ITM2B, TBC1D10A, C1RL, ZBTB7A, SFXN3, GIT2, HPS1, CEACAM16, ZDHHC3, TSPAN14, MMP11, FAIM2, ADGRA1
